Gene list: HP_BILATERAL_CLEFT_LIP
Species: Homo sapiens
Database: MSigDB 2026.2.Hs, Human Phenotype Ontology
Description: Bilateral cleft lip. A non-midline cleft of the upper lip on the left and right sides. [https://orcid.org/0000-0002-0736-9199]
Exact source: HP:0100336

Members (24):
AMOTL1 B3GLCT CDH1 CHUK CILK1 DLX4 FZD2 GLI2 HYAL2 IRF6 MAU2 MED12 MSX1 NECTIN1 PTBP1 PTCH1 RAB5IF RSPO2 SIX3 SMPD4 SPOP TAF11 TP63 UGGT1
